# pantoprazole

Organism: Homo sapiens
Source: DrugCentral

Targets (8):
- SLC47A1 (solute carrier family 47 member 1): pIC50 5.55; transporter
- ATP4B (ATPase H+/K+ transporting subunit beta): inhibitor; mechanism of action; transporter
- SLC47A2 (solute carrier family 47 member 2): pIC50 4.36; transporter
- DDAH1 (dimethylarginine dimethylaminohydrolase 1): pIC50 4.2; enzyme
- SLC22A2 (solute carrier family 22 member 2): pIC50 5.82; transporter
- ATP1A1 (ATPase Na+/K+ transporting subunit alpha 1): transporter
- ATP4A (ATPase H+/K+ transporting subunit alpha): inhibitor; mechanism of action; transporter
- FASN (fatty acid synthase): pKi 5.39; enzyme
